Organism: Homo sapiens
Source: Enrichr library DSigDB
Set type: genes related to a drug: targets, kinase assay hits, perturbation signatures and literature links
Resource: http://tanlab.ucdenver.edu/DSigDB/DSigDBv1.0/

Genes (15):
GLA, MAPK1, HTR2B, ABCB1, MAPK3, AGT, ADRB2, ADRB1, HTR1A, ADRB3, NPY1R, REN, HTR2A, PRL, NPY2R

Gene list: pindolol CTD 00006562
